# Pulmonary nodule

Organism: Homo sapiens
Source: Human Phenotype Ontology gene annotations

Focal rounded or ovoid opacity, not more than 3 cm in diameter. Pulmonary nodules are typically observed by chest radiography or computer tomography imaging.

Genes with this phenotype in their diseases (7):
- CTLA4 (cytotoxic T-lymphocyte associated protein 4): Granulomatosis with polyangiitis (ORPHA:900, occasional)
- PRTN3 (proteinase 3): Granulomatosis with polyangiitis (ORPHA:900, occasional)
- PTPN22 (protein tyrosine phosphatase non-receptor type 22): Granulomatosis with polyangiitis (ORPHA:900, occasional)
- NCF2 (neutrophil cytosolic factor 2): granulomatous disease, chronic, autosomal recessive, cytochrome b-positive, type 2 (OMIM:233710, 1/1)
- STAT1 (signal transducer and activator of transcription 1): autoimmune enteropathy and endocrinopathy - susceptibility to chronic infections syndrome (OMIM:614162, 1/5)
- HLA-DPA1 (major histocompatibility complex, class II, DP alpha 1): Granulomatosis with polyangiitis (ORPHA:900, occasional)
- HLA-DPB1 (major histocompatibility complex, class II, DP beta 1): Granulomatosis with polyangiitis (ORPHA:900, occasional)

Identifier: HP:0033608
Synonyms: Spot on the lung
Parent terms: is a Abnormal pulmonary thoracic imaging finding
